Organism: Gallus gallus
Source: Gene Ontology annotations
Aspect: biological process
Evidence codes: IBA biological aspect of ancestor; IEA electronic annotation

Genes annotated directly (4):
- IPO5 (importin 5): involved in, IEA
- KPNA1 (karyopherin subunit alpha 1): involved in, IBA; IEA
- KPNA2 (karyopherin subunit alpha 2): involved in, IBA; IEA
- KPNA4 (karyopherin subunit alpha 4): involved in, IBA; IEA

Genes annotated directly: involved in, IBA (5):
- KPNA3 (karyopherin subunit alpha 3)
- KPNA6 (karyopherin subunit alpha 6)
- KPNA7 (karyopherin subunit alpha 7)
- LOC776067 (E3 SUMO-protein ligase RanBP2-like)
- NUP35 (nucleoporin 35)

GO term: NLS-bearing protein import into nucleus
The directed movement of a protein bearing a nuclear localization signal (NLS) from the cytoplasm into the nucleus, across the nuclear envelope.
Identifier: GO:0006607
Synonyms: NLS-bearing substrate import into cell nucleus; NLS-bearing substrate import into nucleus; NLS-bearing substrate transport from cytoplasm to nucleus; NLS-bearing substrate-nucleus import
Parent terms: is a protein import into nucleus
